Organism: Homo sapiens
Source: Probes & Drugs

Targets (5):
- PSMB7 (proteasome 20S subunit beta 7): inhibitor; covalent
- PSMB10 (proteasome 20S subunit beta 10): cellular pActivity 6.58
- PUP1: inhibitor; covalent
- PSMB2 (proteasome 20S subunit beta 2): cellular pActivity 7.46
- PRE2: inhibitor; covalent

Compound: PD193737
